Transcription factor: RAX2 (retina and anterior neural fold homeobox 2)
Species: Homo sapiens
Database: ChEA3 tissue library, ovary
Content: genes co-expressed with the factor in samples of this tissue

Co-expressed genes (300):
CENPVL3, RP11-496I2.7, C1QL4, FOXD4, ARX, TSSK2, FOXP4, RPL5P7, TMEM132E, LRRC4B, FOXD4L1, SLIT1, TECPR2, PCDHA2, RP11-697E2.12, NHLRC4, PCDH8, ALX4, KCNG3, BRI3P1, GRK1, TPBGL, RP11-736N17.11, KCNC1, VAX2,
RP11-49P4.7, ZNF786, CMTM5, RBMXL3, NRXN2, VWFP1, GPR20, SPSB3, CPNE6, GOLGA2P8, DUX4L33, C1QTNF4, RP4-539M6.18, CD248, GPRC5B, ROR2, FLRT1, LRRTM1, SIX6, RP11-496I2.4, GARS1P1, CCDC78, VASN, EBLN1, MAGEL2,
ADRA1D, MED12, MXRA5Y, SEMA3G, ZNF425, CGB1, CTB-180A7.8, MAG, ZNF648, PAX2, AC112497.1, ALK, DNAAF5, MAFIP, RP11-69A21.2, MATN4, SLC22A12, HS6ST1P1, DIO3, RP11-670N15.2, OR4E1, RPL36P18, GLI2, RP11-335E8.1, MAPK8IP3,
ZBTB12, ARMC5, RP11-46I1.2, PRRT4, LGI3, CHRNA1, RP13-395E19.2, NAA60, TNRC18, ZNF703, GLIS2, CASKIN1, RP11-644F5.12, RP11-20I23.3, CTNNA2, WNT9A, PCDHA1, ST8SIA2, RP11-460E7.8, AC009336.19, RP11-325L12.3, AP000344.4, PTPRS, FAM27E2, EEF1B2P7,
KCND3, ZNF282, AC007389.1, ZNF618, PYY, RP11-293B20.2, AC010975.2, KRABD3, TELO2, NOTCH3, RTN4R, TCF7L1, RP11-1212A22.1, KCNF1, AC004840.8, PRKAR1B, SCN5A, AP000593.5, RIPPLY1, TRIL, WDR86, GDF5, CREBBP, TSC2, GSTP1P1,
ZNF212, SSPOP, OAF, PCDHB18P, H3C6, HOXD13, ZIC4, TBL2, DTX1, KIRREL3, ADAMTS10, FOXO3B, SH2D6, AC009517.2, METTL24, TGFB3, KCP, CPXM1, PDK2, ATP2B3, CCDC71, RP11-100G15.7, KCNH2, PHC1P1, PCDHA7,
LHX1, DPYSL4, PFN3, MTCO2P8, HLA-DPA2, NR5A1, HOXD11, H4C10P, USH1G, PDIA4, XAB2, CENPVL1, RP11-141O19.1, HNRNPA1P41, SLC18A3, AP002884.2, CHTF18, SOX21, INTS1, RPTOR, TRAPPC5, NELL1, PLAC9, GM2AP1, RHBDL1,
SLC8A2, ASB12, PRKACG, SIAH3, LLGL1, ZBTB45P1, NRTN, AL034550.1, RP13-13A3.1, WDR24, BCAN, CLCP1, VWF, NTN3, ESPNL, GPR45, HOXD9, TCEA2, ENHO, FAM181A, PTCH1, KCNA5, PDZD4, VPREB3, TCF3,
CACNG5, CTB-14A14.2, TTYH2, PTH1R, BTBD17, FAM171A2, INSRR, TTYH3, AC009014.3, FGFR1, RP1-137F1.3, SLC13A4, IRF2BPL, SV2C, SNHG33, RP11-552E4.5, PLXNA2, PKDCC, DVL3, SAP25, OOEP, CHRNG, AC130709.1, NALF2, E4F1,
AC005336.5, RP11-613H2.1, SLC7A8, SEPTIN5, B4GALNT4, FUS, KCNJ12, DOC2B, SLC60A1, RP11-361M10.3, GRM4, MAMLD1, NTHL1, RP11-747H12.4, ARHGEF17, MYADML2, WDR6, GPSM1, RCOR2, RP11-505K1.1, KBTBD6, POLR2A, CSPG4P10, LRIG1, CSPG4P11,
RPS2P28, ZDHHC20P3, TBL3, TLE5, PCGF2, MLST8, PNMA8B, DCHS1, RPL12P45, SSTR3, AC079112.1, MAN1B1, LRPAP1, SCARF2, PPY2P, HOXD10, NCAM1, ISYNA1, OTUD7A, GPR50, ABHD17AP1, RP4-800G7.2, RP11-599J14.2, EXOC3L1, WDR25,
DNASE1L2, EHMT2, GPR135, CRYGFP, CDKN1C, MCCD1P2, RP13-279N23.2, RP11-231C14.6, DDX11L1, H4C9, RP11-812E19.14, ACP4, H3C12, RAB11B, KEAP1, RP11-239C9.1, CLCN7, CTB-164L20.1, MICOS10P4, DLX3, PDGFRB, TMEM132A, ACTR3BP6, MEX3A, PKD1P1
